microRNA set: GO0000226 microtubule cytoskeleton organization
Species: Homo sapiens
Database: miEAA, miRWalk GO mature

microRNAs (111):
- hsa-let-7a-5p
- hsa-let-7b-5p
- hsa-let-7c-5p
- hsa-let-7e-5p
- hsa-let-7f-5p
- hsa-miR-1-3p
- hsa-miR-100-5p
- hsa-miR-101-3p
- hsa-miR-103a-3p
- hsa-miR-106a-5p
- hsa-miR-106b-3p
- hsa-miR-106b-5p
- hsa-miR-107
- hsa-miR-10a-5p
- hsa-miR-10b-5p
- hsa-miR-122-5p
- hsa-miR-1229-3p
- hsa-miR-124-3p
- hsa-miR-128-3p
- hsa-miR-1301-3p
- hsa-miR-1307-3p
- hsa-miR-130b-3p
- hsa-miR-130b-5p
- hsa-miR-138-5p
- hsa-miR-140-3p
- hsa-miR-142-3p
- hsa-miR-148b-3p
- hsa-miR-149-5p
- hsa-miR-155-5p
- hsa-miR-15b-5p
- hsa-miR-16-5p
- hsa-miR-17-3p
- hsa-miR-17-5p
- hsa-miR-182-5p
- hsa-miR-186-5p
- hsa-miR-187-3p
- hsa-miR-18a-5p
- hsa-miR-192-5p
- hsa-miR-193a-3p
- hsa-miR-193b-3p
- hsa-miR-195-5p
- hsa-miR-196a-5p
- hsa-miR-19b-3p
- hsa-miR-20a-5p
- hsa-miR-21-5p
- hsa-miR-215-5p
- hsa-miR-218-5p
- hsa-miR-221-3p
- hsa-miR-222-3p
- hsa-miR-23b-3p
- hsa-miR-24-3p
- hsa-miR-25-3p
- hsa-miR-26a-2-3p
- hsa-miR-26a-5p
- hsa-miR-26b-5p
- hsa-miR-296-3p
- hsa-miR-29b-2-5p
- hsa-miR-29c-3p
- hsa-miR-30a-5p
- hsa-miR-30b-5p
- hsa-miR-30c-5p
- hsa-miR-30e-5p
- hsa-miR-31-5p
- hsa-miR-32-5p
- hsa-miR-320a-3p
- hsa-miR-320c
- hsa-miR-324-3p
- hsa-miR-324-5p
- hsa-miR-330-5p
- hsa-miR-331-3p
- hsa-miR-335-5p
- hsa-miR-33a-5p
- hsa-miR-342-3p
- hsa-miR-342-5p
- hsa-miR-345-5p
- hsa-miR-34a-5p
- hsa-miR-34c-5p
- hsa-miR-361-5p
- hsa-miR-372-3p
- hsa-miR-374b-5p
- hsa-miR-375-3p
- hsa-miR-3934-5p
- hsa-miR-421
- hsa-miR-423-3p
- hsa-miR-423-5p
- hsa-miR-424-5p
- hsa-miR-455-3p
- hsa-miR-483-3p
- hsa-miR-484
- hsa-miR-501-5p
- hsa-miR-503-5p
- hsa-miR-505-5p
- hsa-miR-590-3p
- hsa-miR-615-3p
- hsa-miR-644a
- hsa-miR-652-3p
- hsa-miR-663a
- hsa-miR-7-5p
- hsa-miR-744-5p
- hsa-miR-760
- hsa-miR-766-3p
- hsa-miR-769-3p
- hsa-miR-874-3p
- hsa-miR-877-3p
- hsa-miR-877-5p
- hsa-miR-92a-3p
- hsa-miR-93-3p
- hsa-miR-93-5p
- hsa-miR-96-5p
- hsa-miR-98-5p
- hsa-miR-99a-5p
